microRNA set: guanyl-nucleotide exchange factor adaptor activity (GO:0005091)
Species: Mus musculus
Database: miEAA, GO Annotations indirect mature

microRNAs (11):
mmu-miR-362-3p mmu-miR-124-3p mmu-miR-486b-5p mmu-miR-466f-3p mmu-miR-329-3p mmu-miR-669f-3p mmu-miR-467f mmu-miR-582-5p mmu-miR-466i-3p mmu-miR-3971 mmu-miR-486a-5p
